Organism: Drosophila melanogaster
Source: Alliance of Genome Resources disease annotations
Evidence codes: IEA electronic annotation

Associated genes (1):
- PIG-C (Phosphatidylinositol glycan anchor biosynthesis class C): implicated via orthology, IEA based on PIGC (Hsa)

Disease: glycosylphosphatidylinositol biosynthesis defect 16
An autosomal recessive intellectual developmental disorder that has material basis in homozygous or compound heterozygous mutation in the PIGC gene on chromosome 1q23.
Identifier: DOID:0081223
Synonyms: intellectual developmental disorder, autosomal recessive 62; mental retardation, autosomal recessive 62; MRT62
Parent terms: is a autosomal recessive intellectual developmental disorder; is a Glycosylphosphatidylinositol Deficiency
